Organism: Canis lupus familiaris
Source: Gene Ontology annotations
Aspect: molecular function
Evidence codes: IBA biological aspect of ancestor; IEA electronic annotation

Genes annotated directly (1):
- GPBAR1: enables, IBA; IEA

GO term: G protein-coupled bile acid receptor activity
Combining with an extracellular bile acid and transmitting the signal across the membrane by activating an associated G-protein; promotes the exchange of GDP for GTP on the alpha subunit of a heterotrimeric G-protein complex.
Identifier: GO:0038182
Synonyms: G-protein coupled bile acid receptor activity
Parent terms: is a G protein-coupled receptor activity
